Organism: Homo sapiens
Source: SynGO expert annotations, shown on human orthologs

Genes annotated directly (2):
- STX12 (syntaxin 12): (Cultured neurons, Antibody, Confocal) PMID 17145503
- TFRC (transferrin receptor): (Cultured neurons, Antibody, Confocal, Electron Microscopy) PMID 17145503

Synaptic term: integral component of postsynaptic recycling endosome membrane
Identifier: GO:0099063
Parent terms: under postsynaptic recycling endosome membrane
